Phenotype: Elevated urinary quinolinic acid level
Species: Homo sapiens
Database: Human Phenotype Ontology gene annotations
Description: The amount of quinolinic acid in the urine, normalized for urine concentration, is above the upper limit of normal. Quinolinic acids is a pyridinedicarboxylic acid that is pyridine substituted by carboxy groups at positions 2 and 3. It is a metabolite of tryptophan.
Identifier: HP:6000335
Parent terms: is a Abnormal urinary pyrimidine level

Genes with this phenotype in their diseases (1):
- SLC25A21 (solute carrier family 25 member 21): mitochondrial DNA depletion syndrome 18 (OMIM:618811, 1/1)
